Cell type: Cancer stem cell, Undefined, Esophageal Adenocarcinoma
Species: Homo sapiens
Database: CellMarker 2.0
Papers: Identification of Cancer Stem Cells in Esophageal Adenocarcinoma. Methods in molecular biology (Clifton, N.J.) 2018 (PMID 29600369)
Tissue: Undefined
Condition: Esophageal Adenocarcinoma

Marker genes (3):
- ALDH: experiment (PMID 29600369)
- CD44 (CD44 molecule (IN blood group)): experiment (PMID 29600369)
- ALDH1A1 (aldehyde dehydrogenase 1 family member A1): reported as ALDH1; experiment (PMID 29600369)
